pharyngeal arch artery morphogenesis
Danio rerio, Gene Ontology annotations

The process in which the anatomical structures of a pharyngeal arch artery is generated and organized. The pharyngeal arch arteries are a series of six paired embryological vascular structures, the development of which give rise to several major arteries, such as the stapedial artery, the middle meningeal artery, the internal carotid artery and the pulmonary artery.

Identifier: GO:0061626
Parent terms: is a artery morphogenesis; part of pharyngeal system development
Aspect: biological process
Evidence codes: IMP mutant phenotype

Genes annotated directly (2):
- nkx2-5 (NK2 homeobox 5): acts upstream of or within, IMP PMID:24161929
- kmt2d (lysine methyltransferase 2D): acts upstream of or within, IMP PMID:31479440
